FTY720 (S)-Phosphate
Homo sapiens, Probes & Drugs

Targets (5):
- S1PR5 (sphingosine-1-phosphate receptor 5): biochemical pActivity 9.44; cellular pActivity 9.44
- S1PR2 (sphingosine-1-phosphate receptor 2): cellular pActivity 8.23
- S1PR1 (sphingosine-1-phosphate receptor 1): biochemical pActivity 9.34; cellular pActivity 9.43
- S1PR4 (sphingosine-1-phosphate receptor 4): biochemical pActivity 8.23; cellular pActivity 8.16
- S1PR3 (sphingosine-1-phosphate receptor 3): agonist; biochemical pActivity 8.51; cellular pActivity 8.25
